# CHP212

Organism: Homo sapiens
Source: Harmonizome dataset CCLE Cell Line Gene CNV Profiles
Set type: cell line
Association: gene-cell line associations by copy number variation of gene across cell lines
Measurement: copy number variation by microarray

High copy number (838):
GREB1, MIR3125, NTSR2, TRIB2, LINC00673, SOX9, CDC42EP4, ZACN, EXOC7, MIR636, METTL23, SRSF2, UBALD2, ST6GALNAC1, FOXJ1, RNF157-AS1, QRICH2, FLJ45079, LOC100507351, MGAT5B, SYNGR2, AFMID, TK1, IL40, SOCS3,
SPHK1, PRPSAP1, TMEM235, BIRC5, UBE2O, MFSD11, TMC8, TMC6, TNRC6C, SCARNA16, SNHG20, JMJD6, MXRA7, RNF157, ENDOV, MIR4730, SLC26A11, SGSH, BAIAP2, SNORD1A, ST6GALNAC2, SNORD1B, BAIAP2-DT, MIR1250, MIR3065,
MIR338, MIR657, CHMP6, NDUFAF8, TEPSIN, CEP131, TMEM105, LINC00482, SLC38A10, MIR4740, MIR3186, LPIN1, MIR4262, MTVR2, DGKE, MIR3614, COIL, TRIM25, C17orf67, SCPEP1, AKAP1, MRPL45P2, LINC00511, COG1, SSTR2,
VCF1, CPSF4L, MTNAP1, KCNJ2-AS1, KCNJ2, MIR4316, PGS1, AANAT, GALR2, SRP68, RNF213, LOC100294362, SECTM1, CD7, UTS2R, TEX19, STRA13, NOTUM, ASPSCR1, HGS, MYADML2, MRPL12, LRRC45, NPB, PCYT2,
FASN, ANAPC11, SLC25A10, RAC3, DCXR, GPS1, DUS1L, RFNG, SIRT7, PYCR1, MAFG, MAFG-AS1, ALYREF, ARHGDIA, PPP1R27, GCGR, MCRIP1, P4HB, ARL16, PDE6G, OXLD1, TSPAN10, CCDC137, RHBDF2, CARD14,
GAA, EIF4A3, CYGB, PRCD, SNHG16, SNORD1C, NPTX1, KPNB1, NPEPPS, MIR4739, ENPP7, CBX4, CBX8, CBX2, WDR45B, NARF, CYBC1, HEXD, FOXK2, MMD, ACTG1, FSCN2, FAAP100, NPLOC4, COX11,
TOM1L1, HLF, STXBP4, MRPS23, CUEDC1, PCTP, TMEM100, RNF126P1, NOG, ANKFN1, MYL4, EFCAB13, MIR5089, RPRML, WNT3, WNT9B, GOSR2, HSD17B1, PSMC3IP, MLX, COASY, TBKBP1, TBX21, CCR10, PLEKHH3,
TUBG2, TUBG1, RETREG3, LIMD2, LOC729683, STRADA, SLC39A11, MIR3678, GRB2, OGFOD3, CDR2L, HID1, NUP85, SUMO2, MRPL58, ATP5PD, JPT1, NAT9, MIR3615, NHERF1, CD300LF, GPRC5C, OTOP2, NT5C, OTOP3,
ARMC7, KIF19, SLC16A5, KCTD2, RAB37, BTBD17, GPR142, DNAI2, MGC16275, CD300E, RPL38, TTYH2, LOC400620, CD300LD, CD300LD-AS1, CD300C, FDXR, GRIN2C, KCNJ16, MIF4GD, GGA3, LOC100287042, MRPS7, DNAH17, TRIM47,
TRIM65, MRPL38, CDK3, EVPL, FBF1, SEC14L1, RAB40B, FN3K, FN3KRP, TBCD, ZNF750, NBR2, ARSG, SLC16A6, MIR635, WIPI1, FAM20A, PRKAR1A, ABCA10, MIR4524A, MIR4524B, ABCA6, ABCA9, SP6, LRRC46,
SCRN2, MRPL10, OSBPL7, ABCA8, MAP2K6, ITGB3, ENGASE, SRSF1, VEZF1, SUPT4H1, DYNLL2, MSX2P1, MKS1, EPX, OR4D1, OR4D2, MPO, LPO, SEPTIN4, MTMR4, RNF43, HSF5, CSNK1D, SLC16A3, UNC13D,
WBP2, MIR4738, GALK1, H3-3B, CDC27, CNTD1, WNK4, VPS25, COA3, RAMP2, RAMP2-AS1, NAGLU, CNTNAP1, CCDC57, SLC25A19, QTGAL, KCNH6, CYB561, ACE, TACO1, MAP3K3, LINC02210, LOC644172, GH2, TCAM1P,
PSMC5, FTSJ3, DDX42, ARF2P, GH1, CSH2, SMARCD2, LRRC37A3, PRR29, ICAM2, CD79B, CCDC47, CSH1, SLC38A12, CD300A, USH1G, CD300LB, UBTF, TMUB2, ATXN7L3, SLC4A1, HROB, ASB16-AS1, ASB16, LINC00469,
CSHL1, LRRC37A4P, LINC00671, BECN1, G6PC1, AOC2, AOC4P, AOC3, AARSD1, RUNDC1, RPL27, RND2, VAT1, PTGES3L-AARSD1, PSME3, IFI35, PTGES3L, CD300LG, FAM215A, LGALS3BP, TIMP2, CEP295NL, USP36, TEN1-CDK3, TEN1,
ACOX1, UTP18, NME1-NME2, NME1, NME2, MIR2117, ARL4D, HEXIM1, HEXIM2, TBC1D16, SPPL2C, ABCA5, APOH, MAPT-IT1, MAPT-AS1, PRR15L, PNPO, MIR152, COPZ2, CDK5RAP3, SP2, TBC1D3P2, PSMD12, UNK, MIR5010,
MIR3064, POLG2, DDX5, MIR5047, MILR1, GNA13, MIR142, TSPOAP1, MIR4736, CACNG1, CANT1, C1QTNF1-AS1, C1QTNF1, METRNL, ITGA2B, GRN, FAM171A2, CCDC200, TMEM106A, ITGB4, ERLN, SAP30BP, RECQL5, SMIM5, DDX1,
EZH1, HELZ, DHX8, SCN4A, CASKIN2, TSEN54, TMEM94, AMZ2P1, LLGL2, MYO15B, DCAF7, ARHGAP27, SNORA50C, SNORD104, ERN1, EFCAB3, PVALEF, SDK2, SLC25A39, FADS6, G6PC3, NAGS, TMEM101, LSM12, NBR1,
PPY, PYY, CYTH1, ETV4, CCDC40, STH, MEOX1, ACBD4, FMNL1, ATP6V0A1, NOL11, SNORA38B, SNX11, AMZ2, LOC440461, DHX58, RAB5C, HSPB9, KAT2A, KPNA2, LINC00674, GHDC, HCRT, KCNH4, MIR634,
DNAJC7, CNP, NKIRAS2, KIF2B, CBX1, NFE2L1, MIR1203, RGS9, CEP95, CACNG5, TSPOAP1-AS1, TEX14, RAD51C, TEX2, PECAM1, GPATCH8, FZD2, PLEKHM1P1, ARHGAP27P1, AXIN2, MAP3K14, METTL2A, HDAC5, INTS2, RUNDC3A,
GJC1, HIGD1B, DNAAF19, GFAP, C1QL1, KIF18B, EFTUD2, SOST, DUSP3, LINC00910, CFAP97D1, MPP2, LINC02089, MPP3, CA10, NACA2, CACNA1G-AS1, MYCBPAP, EPN3, SPATA20, ACSF2, CHAD, RSAD1, MBTD1, NMT1,
MAP3K14-AS1, SPATA32, STAT5A, CRHR1, STAT5B, ZNF385C, BPTF, C17orf58, TANC2, SPAG9, TBX2, LINC02875, MRC2, MARCHF10, PITPNC1, SMURF2, CACNG4, H2BW2, PPM1E, TLK2, DCAKD, DBF4B, ADAM11, PLEKHM1, TBX4,
SMG8, PRR11, MIR301A, MED13, MIR454, SKA2, EME1, LRRC59, MRPL27, XYLT2, ODAD4, KRT9, KRT14, HOXB5, MIR10A, HOXB4, HOXB1, HOXB2, HOXB3, CCDC43, MEIOC, GDPD1, MIR4729, YPEL2, DHX40,
BRIP1, PTRH2, SEPTIN9, ABI3, GNGT2, PHOSPHO1, FLJ40194, STAT3, CAVIN1, ZNF652, WFIKKN2, TOB1, TOB1-AS1, LUC7L3, ABCC3, ANKRD40, LOC284080, DLX4, DLX3, NGFR, TMEM92, MAPT, LINC00974, KRT13, KRT15,
KRT19, KLHL11, ACLY, KLHL10, KRT16, KRT17, KRT42P, EIF1, COL1A1, PPP1R9B, H1-9P, SGCA, HOXB6, HOXB-AS3, HOXB7, HOXB8, TTLL6, HOXB13, MIR3185, PRAC2, PRAC1, MIR196A1, HOXB9, CALCOCO2, GIP,
ATP5MC1, UBE2Z, SNF8, IGF2BP1, KRT37, KRT31, KRT36, KRT38, LOC100505782, KRT32, KRT35, KRTAP17-1, KRTAP16-1, KRT33A, KRT33B, PRKCA, PLCD3, CLTC, LOC100134868, B4GALNT2, LOC653653, SCARNA20, WFDC21P, HEATR6, TBC1D3P1-DHX40P1,
CA4, RNFT1, MIR4737, PHB1, ITGA3, NXPH3, SAMD14, PDK2, NT5C3B, HAP1, GAST, CFHR1, BAHCC1, CHCT1, H2BW1, MYCNOS, MYCN, RPS6KB1, CACNA1G, P3H4, JUP, FKBP10, FAM182A, KRTAP4-11, KRTAP4-12,
KRTAP9-1, KRTAP4-5, KRTAP4-6, KRTAP4-3, KRTAP4-4, KRTAP4-2, KRTAP4-1, KRTAP4-9, KRTAP9-9, KRTAP9-4, SPOP, KRT23, KRT20, SLC35B1, PPM1D, CEP112, TRIM37, KAT7, FLJ45513, TAC4, APPBP2, GJD3, MIR21, KRTAP2-1, KRTAP2-2,
KRTAP2-3, KRTAP1-1, KRTAP1-3, KRTAP1-5, KRT40, KRTAP3-2, KRTAP3-3, KRTAP3-1, KRT39, SKAP1, KRT12, FAM117A, TOP2A, KRTAP2-4, CDC6, VMP1, TNS4, BCAS3, USP32, KRT10, KRT10-AS1, KRT28, LMTK1, KRT34, RARA,
KRTAP4-8, IGFBP4, KRT27, KRT26, KRT25, TUBD1, SOCS7, KRT24, KRT222, HNF1B, LASP1NB, LASP1, CCR7, MIR4726, MIR4734, SPMAP1, MIR4727, BRCA1, SNORA21, RPL23, GPR179, MRPL45, OR2T34, WIPF2, LOC440434,
FBXO47, CWC25, MSL1, RAPGEFL1, EPOP, PIP4K2B, PSMB3, CISD3, MLLT6, PCGF2, NR1D1, LRRC37A11P, CASC3, KRTAP4-7, SMARCE1, LOC100131347, ARHGAP23, KRTAP9-2, SRCIN1, YWHAEP7, ARL5C, CFHR2, THRA, PLXDC1, RBFOX3,
CSF3, MED24, CACNB1, RPL19, STAC2, GSDMA, PSMD3, IRX3, CMTR2, LRRC3C, ZNF19, CHST4, TMSB15B, TAT, SALL1, MED1, CALB2, CYLD, NOD2, PMFBP1, CASC16, CNEP1R1, HEATR3, LOC643802, ORMDL3,
SNX20, CBLN1, C16orf78, MARVELD3, IRX5, CRNDE, AKTIP, IRX6, ZNF23, SHCBP1, ZNF821, ATXN1L, IST1, DHODH, PKD1L3, SNORD71, SNORA70D, PHLPP2, RPGRIP1L, AP1G1, LINC00919, LINC02911, FBXL20, HPR, HP,
CAPNS2, LPCAT2, MMP2, TOX3, NETO2, DHX38, NKD1, TXNL4B, GNAO1-AS1, LOC283856, DNAJA2, SLC6A2, CES1P2, TENT4B, ABCC12, FTO, ZNF423, N4BP1, GSDMB, MYLK3, VPS35, ORC6, CPNE2, CETP, NLRC5,
MIR3935, FCSK, APOOP5, HDIP1, GPT2, HERPUD1, ADCY7, ABCC11, BRD7, KIFC3, MTSS2, SLC12A3, MIR138-2

Low copy number (1674):
INKA2, C1orf94, IL21R, GAB3, ECE1, CLCA4, TMEM61, MIR4426, TM2D1, MIR4711, CYP2J2, FAM151A, PLPP3, PRKAA2, MIR1262, RPE65, DEPDC1, TACSTD2, CDC20, MED8, MPL, ELOVL1, HYI, ARTN, KDM4A-AS1,
KDM4A, TSG1, DMAP1, MTF1, YRDC, C1orf122, MANEAL, KNCN, MKNK1-AS1, ATPAF1, MKNK1, MOB3C, TEX38, EFCAB14-AS1, NSUN4, FAAH, CYP4Z2P, CYP4B1, CYP4A11, UQCRH, LINC01144, HPDL, MUTYH, TOE1, AKR1A1,
MMACHC, PRDX1, CCDC163, NASP, RPS15AP10, CCDC17, TSPAN1, LRRC41, LURAP1, POMGNT1, PDZK1IP1, TMEM69, GPBP1L1, CYP4Z1, TMEM53, MIR5584, KLHL27, DMBX1, KIF2C, SNORD46, SNORD55, BEST4, SNORD38B, SNORD38A, RPS8,
DYNLT4, BTBD19, PLK3, UROD, HECTD3, EIF2B3, ORC1, PRPF38A, CC2D1B, BTF3L4, KTI12, TUT4, ZFYVE9, ECHDC2, GPX7, TXNDC12, SHISAL2A, MIR761, RAB3B, ZYG11A, COA7, MAGOH, CZIB, CPT2, IFI44,
IFI44L, GNG5, RPF1, UOX, LOC100507634, MIR4422, LOC100129046, FLJ31662, CNN3, DNTTIP2, MIR760, GCLM, FNBP1L, ARHGAP29, SNORD21, RPL5, SNORA66, ABCD3, F3, C1orf146, BTBD8, EPHX4, BSND, RPAP2, NUDT4B,
LOC100131564, DR1, DIPK1A, TMED5, CCDC18, ALG6, FOXD3, DLEU2L, ITGB3BP, USP1, L1TD1, ANKRD13C-DT, TTC4, SRSF11, ZRANB2-DT, ANKRD13C, CTH, C8B, MFSD2A, TMCO2, RLF, CAP1, MYSM1, PPIH, RIMKLA,
EDN2, ZMYND12, PPCS, YBX1, LOC100129924, CCDC24, B4GALT2, ZNF691, C1orf50, SLC6A9, P3H1, CLDN19, SVBP, ERMAP, DPH2, ATP6V0B, SZT2, TIE1, CFAP57, TMEM125, EBNA1BP2, CFAP144, C1orf210, ST3GAL3, JUN,
MIR3671, MIR101-1, SH3GLB1, MIR4794, LINC01364, LMO4, LINC01140, INSL5, MIR3117, SERBP1, DYNLT5, GADD45A, IL12RB2, IL23R, DIRAS3, FOXE3, FOXD2-AS1, FOXD2, CMPK1, DMRTB1, SLC25A3P1, DIO1, YIPF1, IFT25, TMEM59,
CYB5R5, MRPL37, MIR4781, LDLRAD1, TCEANC2, LRRC42, TAL1, MIR5581, SNIP1, RSPO1, DNALI1, GNL2, MEAF6, EPHA10, ZC3H12A, AIRIM, CDCA8, FHL3, UTP11, POU3F1, SF3A3, INPP5B, EVA1B, STK40, MNMIP1,
THRAP3, CSF3R, LITATS1, MRPS15, OSCP1, PTBP2, DLGAP3, C1orf216, GJA4, GJB3, GJB5, GJB4, MIR4255, CLSPN, AGO1, ZMYM6, ZMYM1, SFPQ, NCDN, TFAP2E, PSMB2, ZMYM4, TRIM62, PHC2, ZNF362,
MIR3605, ZSCAN20, AK2, HMGB4, AZIN2, HPCA, TMEM54, S100PBP, SLC35D1, PEF1, TINAGL1, LINC01226, ZNHIT6, ODF2L, CLCA1, EFCAB14, MIR186, ZRANB2, RAD54L, CYP4A22, LINC00853, PTCH2, ARMH1, LRRC8C-DT, LRRC8B,
GBP1P1, LRRC8C, ZNF326, GEMIN8P4, RNF11, FABP3, SERINC2, ZCCHC17, SNRNP40, NKAIN1, ZBTB8B, TSLIG1, RBBP4, DCDC2B, CCDC28B, EIF3I, IQCC, FAM167B, TMEM234, MTMR9LP, FAM229A, TSSK3, BSDC1, TMEM39B, SDC3,
SNORD103C, LOC100507564, GUCA2B, LHX8, SAMD13, ASB17, SNORD45A, SNORD45C, ACADM, SKINT1L, DNAJB4, GIPC2, FUBP1, NEXN, GLMN, PIGK, SSX2IP, MIR4423, DNASE2B, MCOLN3, CLCA3P, GFI1, MIR4254, SPOCD1, COL16A1,
TLCD4, LINC00534, ERI3, CCDC30, TTLL7, RWDD3, LOC729970, CDH13, SLC44A3, AGO4, HSP90B3P, CDC7, HFM1, C1orf87, CCN1, PIN1P1, MTF2, LRRC40, ANGPTL3, ATG4C, MROH7, EFCAB7, PGM1, HOOK1, MROH7-TTC4,
FYB2, DPYD-AS1, OCLN, NDUFS5, PPIEL, BMP8A, SNORA55, HEYL, PABPC4, NT5C1A, MYCL, TRIT1, PPT1, ZMPSTE24, SLFNL1, CTPS1, SLFNL1-AS1, ZFP69B, CITED4, COL9A2, ZNF684, SCMH1, EXO5, C8A, IPO13,
PPIE, KHDRBS1, MIR30E, NFYC-AS1, NHSL3, YARS1, JUN-DT, C1orf141, NDC1, DNAI4, GNG12, MYCBP, RRAGC, GJA9-MYCBP, GJA9, RHBDL2, SELENOF, LOC646626, BCL10, C1orf52, KLF17, MIR3659, TEKT2, COL8A2, ADPRS,
LINC01343, KIAA0319L, MAP7D1, OMA1, SMIM12, LRP8, TMEM35B, LOC653160, CSMD2-AS1, FNDC5, RNF19B, RAG1, PTP4A2, HCRTR1, RAG2, TRAF6, MECR, TMEM200B, ZRANB2-AS1, GTF2B, GBP7, MIR3973, PODN, FJX1, OSBPL9,
TTC39A, ZYG11B, SYNC, HDAC1, LCK, MARCKSL1, ZBTB8A, TXLNA, KPNA6, SNORD103B, SNORD103A, GUCA2A, PUM1, MSH4, RABGGTB, SNORD45B, ZZZ3, USP33, GNPNAT1, GBP5, BARHL2, MCOLN2, USP24, RNU5D-1, RNU5E-1,
ADGRL4, SLC35A3, ADGRB2, RPS6KA6, LIN7C, BBOX1, CCDC34, BDNF-AS, EVI5, BDNF, FIBIN, SLC5A12, MIR137, MIR2682, MIR30C1, SNORD99, SNORA61, SNHG12, SNORA16A, SNORA44, RAB42, RNU11, TRNAU1AP, MIR5698, TAF12,
MED18, PLPPR4, OPRD1, DOCK7, ATP5IF1, DNAJC8, RPA2, PPP1R8, XKR8, SCARNA1, STX12, THEMIS2, SESN2, YTHDF2, GMEB1, MACF1, EYA3, MAST2, SMAP2, KCNQ4, ZFP69, SLC2A1-DT, RIMS3, MIER1, AK4,
SGIP1, HS2ST1, NFYC, CDCP2, IFI6, CSTF3-DT, CSTF3, FGR, SYDE2, LSM10, PRKACB, TRAPPC3, PTPRF, AGO3, LINC01310, MIR5095, VCAM1, MIR553, LRRC39, GPR88, LINC01349, DBT, RTCA, CLCA2, SRSF4,
ZSWIM5, RBMXL1, GBP2, GBP1, PKN2, KYAT3, GBP6, NRDC, TRIM44, MIR610, KIF18A, MATN1-AS1, ERO1A, RNPC3, ADGRL2, ZNF644, CTBS, ACTG1P4, EXTL2, AMY2B, SLC71A1, FBXO3, C11orf91, OR4L1, GBP4,
SNX7, PHACTR4, EIF3M, EPS15, NECAP2, BRDT, TTC22, MIR137HG, RNU6-16P, CROCCP3, LINC00466, CPLANE2, ARHGEF19, EPB41, FRRS1, LOC729987, HPCAL4, PARS2, SLC2A1, OXCT2, BMP8B, UBE2U, CALCB, CALCA, COPB1,
CYP2R1, PDE3B, CD164L2, SYTL1, PTH, LOC644961, TMEM222, RPL21P28, DEPDC7, GPR3, MIR4695, ALDH4A1, TAS1R2, FAM76A, LINC00294, EMC1, HIPK3, MRTO4, LOC100506730, MIR1343, ELF5, CAT, TRMT13, DPH5, TESK2,
PTPRU, CCDC73, PRRG4, NBL1, RCN1, SZRD1, KLHDC7A, PAX6, SLC5A9, FSHB, ARL14EP, ERICH3, FOXJ3, FAM43B, MATN1, PLA2G2D, CAMK2N1, MUL1, RNF186, LINC01141, PLA2G2E, OTUD3, ST6GALNAC5, NAT10, CAPRIN1,
PLA2G2C, PLA2G2F, UBXN10, VWA5B1, STIL, CD44, FBXO42, ROR1, LRRC8D, UQCRHL, DMRTA2, CDC14A, PTGFR, MIGA1, LINC01555, LPAR3, DNAI3, MIR378F, IFNLR1, AHDC1, NIPAL3, MYOM3, PNRC2, GRHL3, GALE,
LYPLA2, HMGCL, CNR2, FUCA1, SRRM1, DDAH1, CYP4X1, LMO2, MUC15, PLPPR5, EPHA2, BTBD10, MIR1270, PTAFR, VAV3-AS1, SMPDL3B, PRMT6, SAAL1, MRGPRX3, SAA3P, SAA1, LOC494141, LDHA, SAA2-SAA4, SAA4,
SAA2, HSD52, SLC9A1, RAVER2, WDTC1, DCDC1, C11orf58, PIK3C2A, SRARP, FCN3, MAP3K6, RASSF10, PLA2G2A, SPTY2D1, TSG101, MISFA, LDHAL6A, TMEM86A, UEVLD, IGSF22, WASF2, IFFO2, AKR7A2, SLC66A1, KIAA1549L,
AKR7A3, RNF220, DDI2, SLC25A34, AGMAT, FBLIM1, DNAJC16, CASP9, CELA2B, PLEKHM2, S1PR1, SLC30A7, FGF12, CTRC, EFHD2, DNAJA1P5, IFTAP, QSER1, KCNA4, MICOS10, MICOS10-NBL1, FAAHP1, SCP2, SASS6, IMMP1L,
PADI6, HENMT1, PRPF38B, PADI4, EEIG2, COMMD9, FPGT, SPEN-AS1, LRRIQ3, HP1BP3, SH2D5, CDA, KIF17, PINK1, RPL11, ELOA, ELOA-AS1, ID3, PITHD1, GRIK3, MGC27382, PSMC6, STYX, KCNC1, TPH1,
USH1C, MYOD1, SSBP3, PCSK9, IL22RA1, HNRNPR, RCAN3AS, ZNF436-AS1, ZNF436, RCAN3, SRSF10, LOC284632, STPG1, ASAP3, LOC440028, FANCF, SWAP70, CCDC179, GAS2, SDHB, OR7E14P, FHAD1, ATP13A2, PSMA1, PRAMEF17,
RUNX3, PRAMEF16, LDLRAD2, PRAMEF20, SNHG3, RCC1, PRAMEF19, LOC391003, TEX46, LGR4, MIR4420, MIR4684, C1QA, EPHA8, ZBTB40, LRRC7, PALMD, NFIA, MRGPRX4, PIK3R3, CACHD1, WNT4, ZBTB17, ANGPTL7, MTOR-AS1,
TRNP1, TENT5B, MTOR, SRM, EXOSC10, NUCB2, NCR3LG1, RRAS2, LINC00958, PARVA, LDHC, UBR4, TMEM82, TCP11L1, AKR7L, APIP, SDR42E1, LINC00339, MRGPRX2, WEE1, SNORA3A, RPL27A, SNORA3B, TRIM66, TMEM9B,
SCUBE2, KRT8P41, NRIP3, MIR5691, CDC42, C11orf16, ASCL3, AKIP1, TMEM51-AS1, ADM, MTRNR2L8, MIR4485, PAX6-AS1, PAMR1, DHCR24, METTL15, GPSM2, SPATA42, FNDC7, C1orf185, GPR61, GNAT2, MIR197, SYPL2, AMPD2,
CYB561D1, ATXN7L2, GNAI3, SCARNA2, TMEM167B, PSMA5, TAF13, CELSR2, PSRC1, SARS1, MYBPHL, ZNF143, LOC644656, ACTL8, DDOST, E2F2, SBF2-AS1, GPR137C, SNORA23, IPO7, RPS13, HTR1D, CLIC4, MON1B, SVIP,
HTATIP2, DBX1, PRMT3, MIR4486, MIR4694, LOC100126784, NAV2-AS5, LOC100129617, AKIRIN1, UBL4B, ALX3, GSTM3, EPS8L3, TMEM51, GSTM5, SLC6A17, MIR4253, EIF4G3, SLC1A2, C1QC, LOC646471, MTFR1L, SELENON, PAQR7, AUNIP,
LDLRAP1, GTF2H1, MIR3917, HTR6, STMN1, DYNLRB2, HPS5, PDIK1L, ZNF815P, KDF1, MAD2L2, FBXO2, FBXO6, FBXO44, FAM110D, UBIAD1, DISP3, ZNF593, TARDBP, MASP2, SLC30A2, TRIM63, CNKSR1, CATSPER4, SH3BGRL3,
CEP85, EXTL1, BMAL1, PAFAH2, SPEN, CIROZ, MAF, DNAJC6, HSD17B2, EHF, ANO5, ZDHHC13, LOC100129620, CELA2A, SLC17A6, LYVE1, RNF141, ZBED5, SNORD97, EIF4G2, ZBED5-AS1, RIC3, OLFM3, RCC2, PADI3,
AMIGO1, SORT1, CFAP276, ELAPOR1, ELAVL4, ARHGEF10L, RBM15, LOC100506801, MIR4299, PLA2G5, ALPL, PDHX, CELA3B, MIR3115, KDM1A, TCEA3, PADI2, MIR4632, RNU6-48P, RAP1GAP, CFAP107, GSTM4, DHRS3, AADACL4, STRIP1,
AHCYL1, NLRP10, CSF1, OR10A6, CYB5R2, MIR4720, OR10A2, OR10A4, OR2D2, OR2D3, RBMXL2, ZNF214, NLRP14, CLEC3A, NUDT7, MACO1, KRTAP5-AS1, KRTAP5-4, KRTAP5-1, KRTAP5-2, DUSP8, AGL, WT1, SFN, DRAXIN,
NUDC, NPPA, NPPA-AS1, NPPB, KIAA2013, CD52, SOX6, UBXN11, MPPED2, KRTAP5-5, HMGN2, MIR1976, RPS6KA1, MAN1C1, BCAR3, SYF2, DDX20, RSRP1, TAFA3, RHOC, MOV10, PPM1J, DENND5A, CAPZA1, STK33,
LOC643441, AKR7A2P1, SLC16A1, LOC100288069, CSNK2A3, CTR9, PRAMEF12, OR5P3, MSI2, PDPN, SPATA6, KCNA2, KCNA10, KCNA3, PROK1, CYMP, LAMTOR5, GAN, TMCO4, MFAP2, BCL2L15, PTPN22, AP4B1-AS1, CRYBG2, PHTF1,
SERGEF, OR7E12P, ZNF195, MRGPRG, MRGPRE, MRGPRG-AS1, PAX7, NCMAP, SYCE1L, USP48, CD59, TNFRSF1B, AADACL3, CTSD, IFITM10, E2F8, EIF3F, OR10A3, OVCH2, SPON1, DFFA, CORT, CENPS-CORT, CENPS, PGD,
OR6A2, OR2AG1, LOC440600, OR10A5, CMC2, CENPN, ADAMTS18, KRTAP5-3, MIIP, PIGV, ZDHHC18, NR0B2, AGTRAP, GPATCH3, GPN2, MTHFR, CLCN6, FAM99B, KRTAP5-6, DHDDS, SMPD1, APBB1, CAVIN3, CNGA4, MRPL17,
GVINP1, CCKBR, KCNQ1DN, TRPM5, CD81, TSSC4, TSPAN32, ASCL2, C11orf21, MIR4256, CTTNBP2NL, ATMIN, FAR1, CSRP3, IRAG1-AS1, STXBP3, MDS2, PATJ, COL11A1, DKK3, SLC16A4, BCO1, RSBN1, DCLRE1B, AP4B1,
HIPK1, CD53, LRIF1, ZNF683, CEPT1, DRAM2, LIN28A, ANO3, NBPF3, RHOG, PGAP2, LOC100506082, CHRNA10, NUP98, ART1, BEND5, GCSH, TSSC2, LOC100129138, CAPZB, AMPD3, OR52E6, OR52N2, PADI1, OR56A3,
OR56A5, OR52I2, OR52I1, OR51E2, TRIM68, OR51D1, OR51F1, RRM1, ABTB2, MIR4687, OR52K1, TRIM21, OR51E1, TRABD2B, OR52E4, OR52B4, NAV2-AS4, MIR4686, TH, INS, KCNC4, TRIM5, TRIM34, PIK3CD-AS1, PIK3CD,
LAPTM5, LRRC38, KLHL36, TRIM6, TRIM6-TRIM34, AK5, OR2AG2, CIMAP3, RBP7, LZIC, NMNAT1, CTNNBIP1, TNFRSF8, TOLLIP-DT, MUC2, TMEM50A, TOLLIP, OR56A4, OR56A1, MUC6, FAM99A, USP47, PTPN5, TRIM3, RRP8,
TIMM10B, ILK, ARFIP2, TAF10, C11orf42, FHIP1B, OR52B2, OR52W1, DCHS1, TPP1, PTGER3, WNT2B, CARS1, PHLDA2, SNORA54, NAP1L4, CDKN1C, SLC67A1-AS, SLC67A1, WT1-AS, ST7L, KCNQ5, PLEKHA7, TUB, OR51G2,
OR51G1, OR51T1, WFDC1, SLC2A7, DENND2D, CHI3L2, MAGI3, CLCC1, COL24A1, LMO1, ART5, TNNT3, HSBP1, MIR4298, SYT8, TNNI2, LSP1, OR51F2, OR52R1, OR51S1, CROCC, OR52K2, OR52M1, OR56B1, OR52D1,
IGF2, INS-IGF2, MIR483, IGF2-AS, OR52N4, UBQLN3, UBQLNL, OR52H1, OR51B6, OR51B2, OR51M1, OR52B6, OR51B4, OR51I1, CIMAP2, EPHB2, ELP4, CEND1, PIDD1, SLC25A22, RPLP2, POLR2L, SNORA52, TSPAN4, LOC171391,
EPS8L2, CHID1, GATD1, HRAS, RASSF7, LRRC56, LMNTD2, CLMB, MIR1910, CASZ1, C1QB, VAT1L, MIR429, MIR200A, MIR200B, C1QTNF12, B3GALT6, PLOD1, INSC, UBE4B, MFN2, MUC5B, ARID1A, MLYCD, ENO1-AS1,
ENO1, SIGIRR, PKP3, FGGY, OR56B4, HPX, INKA2-AS1, RAP1A, FNDC10, MIB2, KCNQ1OT1, GINS2, CA6, HSDL1, DNAAF1, CIBAR2, ZDHHC7, MTHFSD, FOXC2, FLJ30679, PRR5L, GPR157, MIR34A, SLC2A5, MIR5093,
OLFML3, C16orf46, AP2A2, LUZP1, MIR548AC, SLC6A5, CPTP, TAS1R3, DVL1, INTS11, MXRA8, PUSL1, SCNN1D, ACAP3, NUTM2A-AS1, C11orf40, KCND3, LINC01160, ATP5PB, WDR77, OVGP1, C1orf162, KANK4, LINC01342, IGSF21,
MMP26, OR51L1, OR52E2, OR52J3, OR51Q1, OR51I2, OR52A1, OR52A5, SYT6, KLHL17, HBBP1, HBD, HES4, PLEKHN1, PERM1, ISG15, HBE1, HBB, NOC2L, SAMD11, RNH1, MEAK7, COTL1, CD151, CRACR2B,
PNPLA2, MIR210, MIR210HG, LOC143666, SCT, IRF7, CDHR5, TNFRSF18, TTLL10, UBE2J2, MPHOSPH6, PTDSS2, ABCA4, BRSK2, NLRP6, PGGHG, IFITM5, KIF1B, SSU72, ATAD3A, TMEM240, TMEM80, DRD4, CYBA, IL17C,
MVD, LDLRAD3, THOC3, LOC400548, LDC1P, EMC8, KCNG4, CPA6, ALG14, FOXL1, MIR3182, LINC00311, LOC727710, LOC400558, SLC22A31, CDH15, CSMD2, SPATA2L, ZNF276, VPS9D1-AS1, SPATA33, VPS9D1, CHMP1A, CDK10, DPEP1,
SNAI3, NBPF6, TNNI3K, MRPL23, LOC148413, MRPL20, CCNL2, FOXF1, LOC146513, AURKAIP1, VWA1, ANKRD65, TMEM278, HBG1, PPFIBP2, OR51V1, LOC100130417, PHRF1, SDF4, TNFRSF4, LINC00304, OLFML1, LINC00917, KCNJ11, OR52L1,
MIR5189, ZFPM1, IFITM2, IFITM3, IFITM1, PGBP, DNHD1, DEAF1, MAP1LC3B, MST1L, MBTPS1, HIVEP3, BSPH1, TMEM41B, CRISPLD2, KIAA0513, LRIG2, SLC1A7, ANO9, ST6GALNAC3, ZNF215, ABCC8, SNORD68, FANCA, FPGT-TNNI3K,
ATAD3C, ATAD3B, GSE1, TMEM52, CALML6, ACSF3, LEPROT, TRIM22, FAM41C, SYT9, DENND2B, OSGIN1, ZNF469, C16orf95, NECAB2, HSPG2, IRAG1, THAP3, PHF13, GNB1, ZNF778, CDT1, APRT, VAMP3, SNAI3-AS1,
SPG7, FENDRR, MICAL2, SLC45A1, PRAMEF10, PRAMEF4, MST1P2, SPATA21, PSMD13, LEPR, USP10, TALDO1, DNAJC11, GABRD, HES5, PLCH2, SKI, FAAP20, ZC3H18, B4GALNT4, NADK, WDR47, PRDM2, PABPN1L, TRAPPC2L,
CPNE7, TAS1R1, UTS2, RNF166, PGA3, TMEM201, HBG2, H6PD, ADORA3, VAV3, COX4I1, ZCCHC14, LOC100287036, SPIRE2, TUBB3, MC1R, TTC34, MMEL1, CENPBD1P, TCF25, DEF8, TNFRSF9, JPH3, PGA4, H19,
MIR675, MRPL23-AS1, PARK7, BET1L, RIC8A, RAB9BP1, SIRT3, SPSB1, CA5A, RHCE, PRDM7, NEGR1-IT1, CIMAP1A, TEAD1, NTNG1, SLC25A37, PLCG2, TRPC2, HNRNPCL2, RER1, PEX10, OR52E8, LOC100129534, PRXL2B, PANK4,
PER3, CROCCP2, NOL9, PLEKHG5, TNFRSF25, AFG3L1P, HES2, ESPN, MIR4252, MIR551A, ERRFI1, MIR4251, ACTRT2, PRDM16-DT, SLC7A5, MIR4689, STIM1, LINC00115, LOC115110, FAM131C, SLC38A8, RNF223, AGRN, ZBTB48, RPL22,
TAF1C, GPR153, HES3, RNF207, DPYD, TNFRSF13C, WLS, KLHDC4, URAHP, GAS8-AS1, DRC4, TPRG1L, WRAP73, VPS13D, CHIA, TNFRSF14, ICMT, KLHL21, TYW3, NBPF1, MIR4417, SMIM1, GFOD3P, LRRC47, C1orf174,
LINC01346, LINC01134, LOC284661, DFFB, RERE, GALNS, KCNAB2, PDE4B, CHIAP2, C1orf159, GNG12-AS1, CBFA2T3, FCGBP, TMPRSS3, LINC01128, OSBPL5, RPL13, MEGF6, CHD5, CCDC27, AKNAD1, ARHGEF16, CLSTN1, CFAP74, MORN1,
DBNDD1, TLCD4-RWDD3, GLIS1, SLC35E2B, MMP23B, OR5E1P, LOC283299, KIR2DS4, ATP2C2, RHD, ACOT7, CLCNKB, CEP104, MRGPRX1, CRYZ, MMP23A, NPHP4, GALNT18, SBF2, WASHC2A, MIR4722, THSD7A, TP73, LOC400736
